wound healing involved in inflammatory response (GO:0002246)
Homo sapiens, miEAA, GO Annotations indirect mature

microRNAs (47):
hsa-miR-6775-3p hsa-miR-4498 hsa-miR-6792-3p hsa-miR-6749-3p hsa-miR-24-3p hsa-miR-148b-3p hsa-miR-1291 hsa-miR-6873-5p hsa-miR-525-5p hsa-miR-660-3p hsa-miR-218-5p hsa-miR-762 hsa-miR-6875-5p hsa-miR-124-3p hsa-miR-4443 hsa-miR-650 hsa-miR-5008-5p hsa-miR-7976 hsa-miR-3667-3p hsa-miR-4691-5p hsa-miR-7845-5p hsa-miR-122-5p hsa-miR-6758-5p hsa-miR-3652 hsa-miR-16-5p
hsa-miR-6734-3p hsa-miR-216a-3p hsa-miR-196a-5p hsa-miR-128-3p hsa-miR-4492 hsa-miR-3126-5p hsa-miR-5001-5p hsa-miR-3180-5p hsa-miR-4430 hsa-miR-5590-5p hsa-miR-26b-5p hsa-miR-3135b hsa-miR-3681-3p hsa-miR-4446-3p hsa-miR-6856-5p hsa-miR-3612 hsa-miR-5193 hsa-miR-4721 hsa-miR-335-5p hsa-miR-4448 hsa-miR-1-3p hsa-miR-520a-5p
